Organism: Homo sapiens
Source: Alliance of Genome Resources disease annotations
Evidence codes: IAGP association of genotype and phenotype; IEA electronic annotation

Associated genes (2):
- ATP5F1E (ATP synthase F1 subunit epsilon): implicated via orthology, IEA based on ATP15 (Sce) | implicated, IAGP
- ATP5F1EP2 (ATP synthase F1 subunit epsilon pseudogene 2): implicated via orthology, IEA based on ATP15 (Sce)

Disease: mitochondrial complex V (ATP synthase) deficiency nuclear type 3
A mitochondrial complex V (ATP synthase) deficiency that has material basis in mutation in the ATP5E gene on chromosome 20q13.
Identifier: DOID:0060332
Synonyms: ATP5F1E-RELATED CONDITION; ATP6V0A4-RELATED CONDITION; DECREASED ACTIVITY OF MITOCHONDRIAL ATP SYNTHASE COMPLEX; MC5DN3; mitochondrial complex V (ATP synthase) deficiency, ATP5E type
Parent terms: is a mitochondrial complex V (ATP synthase) deficiency
